striate cortex
Homo sapiens, Harmonizome dataset TISSUES Text-mining Tissue Protein Expression Evidence Scores

The term visual cortex refers to the primary visual cortex and extrastriate visual cortical areas such as V2, V3, V4, and V5. The primary visual cortex is anatomically equivalent to Brodmann area 17, or BA17. There is a visual cortex for each hemisphere of the brain. The left hemisphere visual cortex receives signals from the right visual field and the right visual cortex from the left visual field. (BRENDA Tissue and Enzyme Source Ontology, BTO_0004703)

Set type: tissue
Association: protein-tissue associations from automated text-mining of biomedical literature
Measurement: association by text-mining

Genes (164):
PVALB, CALB1, HNMT, PNMA5, PNMA3, FOS, GAD2, CALB2, ACHE, BDNF, NTF4, CHAT, GRIN2B, GABPB1, SYP, SST, MOAP1, RICTOR, ZFP64, MFGE8, SMUG1, DTNA, GAD1, VCX, PLPP6,
VCX2, FRMD3, VCX3B, GABPA, VCX3A, ZNF24, HFM1, GABBR1, SLC17A6, NPY, TIMM8A, NOVA1, OPTC, LYNX1, TFCP2, SDF4, SYCN, RBFOX3, NGF, SPG7, OPN4, CLIP1, SEMA3F, PTCH1, FBXO8,
PHC1, HTR1A, MMP23B, FMR1, DEGS1, PLXNA3, AOPEP, CHRDL1, COX5A, MAP2, GABRA1, GRM2, SLC32A1, SLC30A2, MAPT, NRCAM, GRM6, NRP2, DBH, EML1, GFAP, KCNC2, MARCHF7, MBD4, EPHB3,
ZMYND10, EPHA4, CHRNA4, KRT19, SYT2, HES2, PISD, GRIN2A, ITPR2, COX8A, GRIA2, RTN4R, OTX2, CREB1, NRIP1, ARHGEF16, PNMA2, AVPR1A, PTPRF, DTNBP1, GRIA4, DPYSL5, DECR1, GPR17, MED12,
DLX1, ZIC2, HTR1B, HTR2A, GAP43, PNMA1, CNTNAP1, TRIM25, EPHB1, GRIA1, WFS1, TAC1, PPP1R9B, EFNA2, NTRK2, P4HTM, OSCAR, NFASC, EGR1, NOS1, CCK, MEF2D, TMSB10, SRF, ARC,
CAMK2G, EMX1, GRIA3, PCDH11Y, PLOD1, TH, HNRNPA2B1, TNR, LMNA, NAA10, PCDH11X, CA14, HTR3A, STMN2, TAS1R3, SIX2, FSHB, GLS, LPP, CD9, KCNK9, PPP6C, POLDIP3, PPP5C, KRT4,
PPP3CC, KLK15, PPP2CB, MEF2A, PPEF1, PPP1CB, TPH1, GLS2, DCLK3, PPP3CB, DLG4, SCX, LAT, EFNB1
